Organism: Saccharomyces cerevisiae
Source: YeastEnrichr library PPI Hubs BioGRID 2018
Set type: interaction partners of the named gene

Genes (166):
TIF5, PGI1, RRP5, USO1, SEC18, GLN4, RPN2, MET17, SEC24, CDC5, LEU4, YPT32, MLP1, RPA190, YDR341C, IQG1, ERG27, PAN1, TUP1, RIA1, SUP45, ADE12, SFB3, YPT31, PHO84,
SLK19, PDB1, DBP5, TFB1, PDR12, PMI40, ACS2, ALA1, RPG1, OYE2, SEC7, RSP5, RPN1, RNR1, ACC1, SEC26, GND1, SAC6, SHM2, CDC55, HOM2, PWP2, CCR4, RVS167, PAT1,
ARB1, YHR020W, ADE6, PRP43, PUF3, VPS1, VTC2, GCN1, GLT1, CDC60, ZDS1, GND2, FKS1, IKI3, COP1, RPL5, PDR15, UBP6, NIC96, GCD6, HCA4, MAE1, YRA1, RPT1, CCS1,
MCM4, CBR1, GLK1, ILV1, HOM3, PDR5, ERG1, ZUO1, CLU1, SPF1, GTR2, SPT16, GET3, MCK1, GLY1, SEY1, ARO9, ATP3, YPK1, GPP2, NOP4, TIF4631, PDR16, MIS1, MRT4,
MES1, SMI1, MET6, AAP1, OAC1, LYS4, SEC27, ILV2, PDS1, RPO21, ISW1, MTR4, SPT6, LEU2, DED1, URA7, REA1, VMA6, PWP1, SUB2, RPB2, SUC1, URA1, PRT1, NAB2,
NAB3, LEU9, CHC1, UBA1, SEC23, KRS1, RPL2B, YHM2, CCT5, INO80, ADE5, PDA1, ILS1, DBP1, TRP5, KRE33, GFA1, RPN5, GCD11, TRR1, CCT4, NEW1, ADH5, XRN1, MCD1,
STO1, DPS1, ARX1, RPP2B, TYS1, ZWF1, SNF6, GCN20, PIM1, CRM1, NAM7, SEC21, KAR2, GVP36, RVS161, ARO1

Gene list: ESP1
